Organism: Mus musculus
Source: Alliance of Genome Resources disease annotations
Evidence codes: IEA electronic annotation

Associated genes (1):
- Kif1a (kinesin family member 1A): implicated via orthology, IEA based on KIF1A (Hsa)

Disease: hereditary sensory neuropathy type 2C
A hereditary sensory and autonomic neuropathy type 2 characterized by peripheral nerve degeneration and progressive distal sensory loss that has material basis in homozygous or compound heterozygous mutation in the KIF1A gene on chromosome 2q37.
Identifier: DOID:0070147
Synonyms: hereditary sensory and autonomic neuropathy type 2C; hereditary sensory and autonomic neuropathy type IIC; hereditary sensory neuropathy, type IIC; HSAN2C; HSN2C
Parent terms: is a hereditary sensory and autonomic neuropathy type 2
